L-trans-2,4-PDC
Homo sapiens, Probes & Drugs

Targets (7):
- FFP: biochemical pActivity 6.55
- CYP2D6 (cytochrome P450 family 2 subfamily D member 6 (gene/pseudogene)): biochemical pActivity 4.4
- SLC1A3 (solute carrier family 1 member 3): cellular pActivity 4.1
- ALOX15 (arachidonate 15-lipoxygenase): biochemical pActivity 4.9
- SLC1A1 (solute carrier family 1 member 1): cellular pActivity 4.21
- CYP1A2 (cytochrome P450 family 1 subfamily A member 2): biochemical pActivity 4.5
- SLC1A2 (solute carrier family 1 member 2): cellular pActivity 5.1
